Organism: Canis lupus familiaris
Source: Gene Ontology annotations
Aspect: biological process
Evidence codes: IEA electronic annotation

Genes annotated directly (2):
- CD70 (CD70 molecule): involved in, IEA
- TRAF3IP2 (TRAF3 interacting protein 2): involved in, IEA

Further genes annotated to more specific terms (73):
- ZP3 (zona pellucida glycoprotein 3)
- A0A8I3PRE1
- CSF2RB (colony stimulating factor 2 receptor subunit beta)
- C1QC (complement C1q C chain)
- A0A8I3PUN5
- A0A8I3PUA5
- IGHM
- A0A8I3QF04
- A0A8I3PUS1
- A0A8I3S0G9
- FCER1A (Fc epsilon receptor Ia)
- A0A8I3QCV8
- A0A8I3S6H5
- A0A8I3PJN5
- A0A8I3NWR3
- LOC478984 (low affinity immunoglobulin gamma Fc region receptor III)
- A0A8I3S9C3
- A0A8I3P3T7
- A0A8I3PVB5
- A0A8I3SAS7
- SANBR (SANT and BTB domain regulator of CSR)
- A0A8I3PT15
- A0A8I3P501
- A0A8I3PTN6
- A0A8I3P4Y5
- A0A8I3P2N6
- A0A8I3P0H3
- A0A8I3Q5E2
- A0A8I3PXN9
- A0A8I3QD99
- A0A8I3S934
- MSH2 (mutS homolog 2)
- P01874
- CARD9 (caspase recruitment domain family member 9)
- A0A8I3P6V2
- A0A8I3S0K3
- A0A8I3P2M2
- IL2RB (interleukin 2 receptor subunit beta)
- BATF (basic leucine zipper ATF-like transcription factor)
- FCER1G (Fc epsilon receptor Ig)
- C1QA (complement C1q A chain)
- C1S (complement C1s)
- A0A8I3PQA6
- A0A8I3SAS3
- CD19 (CD19 molecule)
- A0A8I3PXQ9
- FCER2 (Fc epsilon receptor II)
- A0A8I3QE86
- A0A8I3PD67
- A0A8I3P2V1
- A0A8I3PL11
- ZP2 (zona pellucida glycoprotein 2)
- P01785
- A0A8I3P4X4
- A0A8I3PWK4
- A0A8I3P941
- EXOSC6 (exosome component 6)
- FCGR2B (Fc fragment of IgG receptor IIb)
- P01784
- A0A8I3PVG3
- NFKBIZ (NFKB inhibitor zeta)
- A0A8I3PYF1
- A0A8I3PV91
- C1QB (complement C1q B chain)
- A0A8I3PUP2
- FCRLB (Fc receptor like B)
- A0A8I3NRC4
- A0A8I3P8U3
- A0A8I3PVC4
- FCGR1A (Fc fragment of IgG receptor Ia)
- IL9R (interleukin 9 receptor)
- A0A8I3PDU9
- CD40LG (CD40 ligand)

GO term: B cell mediated immunity
Any process involved with the carrying out of an immune response by a B cell, through, for instance, the production of antibodies or cytokines, or antigen presentation to T cells.
Identifier: GO:0019724
Synonyms: B lymphocyte mediated immune effector process; B lymphocyte mediated immunity; B-cell mediated immune effector process; B-cell mediated immunity; B-lymphocyte mediated immune effector process; B-lymphocyte mediated immunity
Parent terms: is a lymphocyte mediated immunity; is a adaptive immune response based on somatic recombination of immune receptors built from immunoglobulin superfamily domains
Child terms with annotated genes: B cell antigen processing and presentation (1); immunoglobulin mediated immune response (73)
